Lysine-specific histone demethylase 1B (KDM1B)
Therapeutic Target Database, patented-recorded target

Gene: KDM1B
Synonyms: Lysine-specific histone demethylase 2; LSD2; Flavin-containing amine oxidase domain-containing protein 1; C6orf193; AOF1
Class: CH-NH(2) donor oxidoreductase
EC number: EC 1.-.-.-
Function: Required for de novo DNA methylation of a subset of imprinted genes during oogenesis. Acts by oxidizing the substrate by FAD to generate the corresponding imine that is subsequently hydrolyzed. Demethylates both mono- and di-methylated 'Lys-4' of histone H3. Has no effect on tri-methylated 'Lys-4', mono-, di- or tri-methylated 'Lys-9', mono-, di- or tri-methylated 'Lys-27', mono-, di- or tri-methylated 'Lys-36' of histone H3, or on mono-, di- or tri-methylated 'Lys-20' of histone H4. Histone demethylase that demethylates 'Lys-4' of histone H3, a specific tag for epigenetic transcriptional activation, thereby acting as a corepressor.

Drugs by highest clinical status
Patented: PMID27019002-Compound-48 (inhibitor); PMID27019002-Compound-47 (inhibitor); PMID27019002-Compound-46 (inhibitor); Tarnylcypromine derivative 2 (inhibitor); Tarnylcypromine derivative 3 (inhibitor)
